Organism: Homo sapiens
Source: miEAA, GO Annotations indirect mature

microRNAs (92):
- hsa-miR-122-3p
- hsa-miR-548az-5p
- hsa-miR-6845-3p
- hsa-miR-4778-3p
- hsa-miR-6741-3p
- hsa-miR-579-3p
- hsa-miR-550b-3p
- hsa-miR-4754
- hsa-miR-3672
- hsa-miR-1224-3p
- hsa-miR-4694-5p
- hsa-miR-4294
- hsa-miR-6817-3p
- hsa-miR-1260a
- hsa-miR-6826-3p
- hsa-miR-1470
- hsa-miR-6809-3p
- hsa-miR-6833-3p
- hsa-miR-8055
- hsa-miR-4662a-5p
- hsa-miR-6865-3p
- hsa-miR-4670-3p
- hsa-miR-548n
- hsa-miR-6890-3p
- hsa-miR-607
- hsa-miR-4635
- hsa-miR-664a-3p
- hsa-miR-224-3p
- hsa-miR-4287
- hsa-miR-1307-3p
- hsa-miR-4743-5p
- hsa-miR-1305
- hsa-miR-6812-3p
- hsa-miR-6507-5p
- hsa-miR-4753-3p
- hsa-miR-509-3p
- hsa-miR-6769b-3p
- hsa-miR-6507-3p
- hsa-miR-548t-5p
- hsa-miR-4284
- hsa-miR-146a-3p
- hsa-miR-17-3p
- hsa-miR-877-3p
- hsa-miR-6864-3p
- hsa-miR-6499-3p
- hsa-miR-6892-3p
- hsa-miR-5696
- hsa-miR-153-5p
- hsa-miR-1260b
- hsa-miR-5693
- hsa-miR-4638-5p
- hsa-miR-129-5p
- hsa-miR-4723-3p
- hsa-miR-4685-3p
- hsa-miR-522-3p
- hsa-miR-578
- hsa-miR-4709-3p
- hsa-miR-642a-5p
- hsa-miR-6844
- hsa-miR-4469
- hsa-miR-615-3p
- hsa-miR-452-3p
- hsa-miR-4760-3p
- hsa-miR-6838-3p
- hsa-miR-664b-3p
- hsa-miR-6715b-3p
- hsa-miR-6515-3p
- hsa-miR-6722-5p
- hsa-miR-1304-3p
- hsa-miR-3183
- hsa-miR-6867-3p
- hsa-miR-4768-5p
- hsa-miR-335-3p
- hsa-miR-4418
- hsa-miR-7113-3p
- hsa-miR-1236-3p
- hsa-miR-6878-3p
- hsa-miR-222-5p
- hsa-miR-6830-3p
- hsa-miR-1247-3p
- hsa-miR-2276-3p
- hsa-miR-1288-3p
- hsa-miR-2276-5p
- hsa-miR-509-3-5p
- hsa-miR-3124-3p
- hsa-miR-7110-3p
- hsa-miR-4667-3p
- hsa-miR-1250-3p
- hsa-miR-4714-5p
- hsa-miR-6873-3p
- hsa-miR-509-5p
- hsa-miR-3185

microRNA set: gonadotrophin-releasing hormone neuronal migration to the hypothalamus (GO:0021828)
